Organism: Homo sapiens
Source: Probes & Drugs

Targets (9):
- SLC6A2 (solute carrier family 6 member 2): biochemical pActivity 5.0
- CHRM2 (cholinergic receptor muscarinic 2): biochemical pActivity 5.5
- SLC6A3 (solute carrier family 6 member 3): biochemical pActivity 6.82
- PGR (progesterone receptor): biochemical pActivity 5.88
- CHRM1 (cholinergic receptor muscarinic 1): cellular pActivity 4.75
- AR (androgen receptor): biochemical pActivity 5.79
- ESR1 (estrogen receptor 1): modulator; biochemical pActivity 6.6; cellular pActivity 7.58
- ESR2 (estrogen receptor 2): modulator; drug target
- ADORA3 (adenosine A3 receptor): biochemical pActivity 5.61

Compound: CYCLOFENIL
